# protein targeting to ER

Organism: Bos taurus
Source: Gene Ontology annotations
Aspect: biological process
Evidence codes: IBA biological aspect of ancestor; IEA electronic annotation; ISS sequence or structural similarity

The process of directing proteins towards the endoplasmic reticulum (ER) using signals contained within the protein. One common mechanism uses a 16- to 30-residue signal sequence, typically located at the N-terminus of the protein and containing positively charged amino acids followed by a continuous stretch of hydrophobic residues, which directs the ribosome to the ER membrane and initiates transport of the growing polypeptide across the ER membrane.

Genes annotated directly (4):
- SEC61A1 (SEC61 translocon subunit alpha 1): involved in, ISS
- SEC61G (SEC61 translocon subunit gamma): involved in, ISS; IEA
- SRP54 (signal recognition particle 54): involved in, ISS; IEA
- VPS54 (VPS54 subunit of GARP complex): involved in, IEA

Genes annotated directly: involved in, IBA (6):
- SPCS2 (signal peptidase complex subunit 2)
- LOC781197 (signal peptidase complex subunit 1)
- SPCS1 (signal peptidase complex subunit 1)
- SPCS3 (signal peptidase complex subunit 3)
- SRPRA (SRP receptor subunit alpha)
- SRPRB (SRP receptor subunit beta)

Further genes annotated to more specific terms (50):
- BAG6 (BAG cochaperone 6)
- Bos taurus (cattle) Metazoan signal recognition particle RNA (ENSBTAG00000045781.2)
- Bos taurus (cattle) Metazoan signal recognition particle RNA (ENSBTAG00000045781.3)
- Bos taurus (cattle) Metazoan signal recognition particle RNA (ENSBTAG00000045977.2)
- Bos taurus (cattle) Metazoan signal recognition particle RNA (ENSBTAG00000045977.3)
- Bos taurus (cattle) Metazoan signal recognition particle RNA (ENSBTAG00000046487.2)
- Bos taurus (cattle) Metazoan signal recognition particle RNA (ENSBTAG00000046487.3)
- Bos taurus (cattle) Metazoan signal recognition particle RNA (ENSBTAG00000046622.2)
- Bos taurus (cattle) Metazoan signal recognition particle RNA (ENSBTAG00000046896.2)
- Bos taurus (cattle) Metazoan signal recognition particle RNA (ENSBTAG00000046896.3)
- Bos taurus (cattle) Metazoan signal recognition particle RNA (ENSBTAG00000047006.2)
- Bos taurus (cattle) Metazoan signal recognition particle RNA (ENSBTAG00000047140.2)
- Bos taurus (cattle) Metazoan signal recognition particle RNA (ENSBTAG00000047242.2)
- Bos taurus (cattle) Metazoan signal recognition particle RNA (ENSBTAG00000047359.2)
- Bos taurus (cattle) Metazoan signal recognition particle RNA (ENSBTAG00000047359.3)
- Bos taurus (cattle) Metazoan signal recognition particle RNA (ENSBTAG00000047789.2)
- Bos taurus (cattle) Metazoan signal recognition particle RNA (ENSBTAG00000047947.2, ENSBTAG00000061067.1)
- Bos taurus (cattle) Metazoan signal recognition particle RNA (ENSBTAG00000048103.2)
- Bos taurus (cattle) Metazoan signal recognition particle RNA (ENSBTAG00000048103.3)
- Bos taurus (cattle) Metazoan signal recognition particle RNA (ENSBTAG00000048139.2)
- Bos taurus (cattle) Metazoan signal recognition particle RNA (ENSBTAG00000048139.3)
- Bos taurus (cattle) Metazoan signal recognition particle RNA (ENSBTAG00000048346.1)
- Bos taurus (cattle) Metazoan signal recognition particle RNA (ENSBTAG00000048346.2)
- Bos taurus (cattle) Metazoan signal recognition particle RNA (ENSBTAG00000049551.1)
- Bos taurus (cattle) Metazoan signal recognition particle RNA (ENSBTAG00000049551.2)
- Bos taurus (cattle) Metazoan signal recognition particle RNA (ENSBTAG00000049700.1)
- Bos taurus (cattle) Metazoan signal recognition particle RNA (ENSBTAG00000049700.2)
- Bos taurus (cattle) Metazoan signal recognition particle RNA (ENSBTAG00000057517.1)
- Bos taurus (cattle) Metazoan signal recognition particle RNA (ENSBTAG00000060715.1)
- Bos taurus (cattle) Metazoan signal recognition particle RNA (ENSBTAG00000060927.1)
- Bos taurus (cattle) Metazoan signal recognition particle RNA (ENSBTAG00000065851.1)
- Bos taurus (cattle) Metazoan signal recognition particle RNA (ENSBTAG00000066315.1)
- Bos taurus (cattle) Metazoan signal recognition particle RNA (ENSBTAG00000066728.1)
- CHMP4A (charged multivesicular body protein 4A)
- HSPA5 (heat shock protein family A (Hsp70) member 5)
- RN7SL1 (RNA, 7SL, cytoplasmic 1)
- SEC61A2 (SEC61 translocon subunit alpha 2)
- SEC62 (SEC62 homolog, preprotein translocation factor)
- SEC63 (SEC63 homolog, protein translocation regulator)
- SGTA (small glutamine rich tetratricopeptide repeat co-chaperone alpha)
- SGTB (small glutamine rich tetratricopeptide repeat co-chaperone beta)
- SRP14 (signal recognition particle 14)
- SRP19 (signal recognition particle 19)
- SRP68 (signal recognition particle 68)
- SRP72 (signal recognition particle 72)
- SRP9 (signal recognition particle 9)
- SSR3 (signal sequence receptor subunit 3)
- TRAM1 (translocation associated membrane protein 1)
- TRAM1L1 (translocation associated membrane protein 1 like 1)
- TRAM2 (translocation associated membrane protein 2)

Identifier: GO:0045047
Synonyms: protein targeting to endoplasmic reticulum; protein-endoplasmic reticulum targeting; protein-ER targeting
Parent terms: is a protein targeting; is a establishment of protein localization to endoplasmic reticulum
Child terms with annotated genes: SRP-dependent cotranslational protein targeting to membrane (47); post-translational protein targeting to endoplasmic reticulum membrane (10)
